Organism: Homo sapiens
Source: miEAA, NPInter mature

microRNAs (12):
hsa-miR-130a-3p hsa-miR-181a-3p hsa-miR-181b-5p hsa-miR-181c-3p hsa-miR-181d-5p hsa-miR-20a-3p hsa-miR-23a-3p hsa-miR-23b-3p hsa-miR-23c hsa-miR-302a-3p hsa-miR-4262 hsa-miR-499a-3p

microRNA set: DLGAP2
